Phenotype: Persistent falcine venous sinus
Species: Homo sapiens
Database: Human Phenotype Ontology gene annotations
Description: A falcine sinus that does not involute but persists beyond birth is defined as a persistent falcine sinus. In the 20-mm embryo stage, the primitive falx cerebri contains the sagittal plexus, a meshwork of anastomotic venous channels from which the superior sagittal sinus and straight sinus are thought to develop. A persistent falcine sinus represents a persistent channel of the caudal anastomotic loops of the sagittal plexus.
Identifier: HP:6000295
Parent terms: is a Abnormal cerebral venous sinus morphology

Genes with this phenotype in their diseases (1):
- ZSWIM6 (zinc finger SWIM-type containing 6): acromelic frontonasal dysostosis (OMIM:603671)
